GO term: ATP-gated ion channel activity
Species: Sus scrofa
Database: Gene Ontology annotations
Description: Enables the transmembrane transfer of an ion by a channel that opens when ATP has been bound by the channel complex or one of its constituent parts.
Identifier: GO:0035381
Parent terms: is a ligand-gated channel activity
Child terms with annotated genes: extracellularly ATP-gated monoatomic cation channel activity (7); mitochondrial ATP-gated potassium channel activity (1); intracellularly ATP-gated ion channel activity (6)
Aspect: molecular function
Evidence codes: IEA electronic annotation

Genes annotated directly (1):
- P2RX5 (purinergic receptor P2X 5): enables, IEA

Further genes annotated to more specific terms (13):
- LOC100152536 (ATP binding cassette subfamily C member 4 (PEL blood group))
- P2RX4 (purinergic receptor P2X 4)
- P2RX3 (purinergic receptor P2X 3)
- P2RX2 (purinergic receptor P2X 2)
- P2RX1 (purinergic receptor P2X 1)
- CCDC51 (coiled-coil domain containing 51)
- LOC106505329
- LOC102167784
- CFTR (CF transmembrane conductance regulator)
- P2RX6 (purinergic receptor P2X 6)
- P2RX7 (purinergic receptor P2X 7)
- LOC100518860
- LOC110255845
